Gene list: GOBP_POSITIVE_REGULATION_OF_PROTEIN_LOCALIZATION_TO_MITOCHONDRION
Species: Homo sapiens
Database: MSigDB 2026.2.Hs, GO biological process
Description: positive regulation of protein localization to mitochondrion
Exact source: GO:1903749

Members (36):
- ABLIM3 (actin binding LIM protein family member 3)
- ADCY10 (adenylate cyclase 10)
- ARIH2 (ariadne RBR E3 ubiquitin protein ligase 2)
- ATG13 (autophagy related 13)
- BAP1 (BRCA1 associated deubiquitinase 1)
- CSNK2A2 (casein kinase 2 alpha 2)
- FBXW7 (F-box and WD repeat domain containing 7)
- FZD5 (frizzled class receptor 5)
- GSK3A (glycogen synthase kinase 3 alpha)
- GZMB (granzyme B)
- HPS4 (HPS4 biogenesis of lysosomal organelles complex 3 subunit 2)
- HSPA1L (heat shock protein family A (Hsp70) member 1 like)
- HTRA2 (HtrA serine peptidase 2)
- HUWE1 (HECT, UBA and WWE domain containing E3 ubiquitin protein ligase 1)
- LEPROT (leptin receptor overlapping transcript)
- MAPK8 (mitogen-activated protein kinase 8)
- MICALL2 (MICAL like 2)
- NMT1 (N-myristoyltransferase 1)
- NPEPPS (aminopeptidase puromycin sensitive)
- PINK1 (PTEN induced kinase 1)
- PRKAA1 (protein kinase AMP-activated catalytic subunit alpha 1)
- RAC2 (Rac family small GTPase 2)
- RHOU (ras homolog family member U)
- RNF31 (ring finger protein 31)
- SAE1 (SUMO1 activating enzyme subunit 1)
- SH3GLB1 (SH3 domain containing GRB2 like, endophilin B1)
- SREBF2 (sterol regulatory element binding transcription factor 2)
- TOMM7 (translocase of outer mitochondrial membrane 7)
- TOMM70 (translocase of outer mitochondrial membrane 70)
- UBE2D3 (ubiquitin conjugating enzyme E2 D3)
- UBE2J2 (ubiquitin conjugating enzyme E2 J2)
- UBE2L3 (ubiquitin conjugating enzyme E2 L3)
- UBL4B (ubiquitin like 4B)
- UBL5 (ubiquitin like 5)
- USP36 (ubiquitin specific peptidase 36)
- VPS11 (VPS11 core subunit of CORVET and HOPS complexes)
